Organism: Homo sapiens
Source: miEAA, NPInter mature

microRNAs (5):
hsa-miR-129-5p hsa-miR-219a-5p hsa-miR-299-3p hsa-miR-340-5p hsa-miR-4782-5p

microRNA set: ZCCHC9
